# regulation of protein kinase A signaling (GO:0010738)

Organism: Drosophila melanogaster
Source: FlyEnrichr library GO Biological Process GeneRIF Predicted zscore
Set type: genes predicted for the term from their co-expression with genes already linked to it

Genes (63):
14-3-3zeta, 2mit, AGO1, Alk, aPKC, bun, Cap-H2, CHES-1-like, chn, Cip4, Crtc, ctp, DIP2, dlg1, dock, Dop1R2, EcR, eIF4EHP, Eip75B, elav, emc, Eph, Ephrin, ey, Fak,
fs(1)h, Galphao, Gfrl, HDAC4, jing, Lar, Mef2, mei-P26, mGluR, Mkk4, Mkp3, Nf1, Nlg3, nmo, pan, Pc, PDZ-GEF, Pka-C1, Plc21C, PlexB, pre-mod(mdg4)-AD, Psi, pum, Rbfox1, rg,
RhoGAPp190, S6kII, Sema1a, Sema2b, spen, sr, Sxl, TBPH, Ten-a, toy, Unr, wdb, Zyx
